Organism: Homo sapiens
Source: MSigDB 2026.2.Hs, Human Phenotype Ontology

Members (10):
PLCB4, SALL1, SF3B2, DACT1, AKT1, PTEN, MED16, FGFR1, CACHD1, KRAS

Gene set: HP_LIMBAL_DERMOID
Limbal dermoid. A benign tumor typically found at the junction of the cornea and sclera (limbal epibullar dermoid). [https://orcid.org/0000-0002-0736-9199]
Exact source: HP:0001140
